Organism: Homo sapiens
Source: miEAA, GO Annotations indirect mature

microRNAs (64):
- hsa-miR-4433a-3p
- hsa-miR-211-5p
- hsa-miR-7160-5p
- hsa-miR-335-5p
- hsa-miR-331-3p
- hsa-miR-4774-3p
- hsa-miR-622
- hsa-miR-6866-3p
- hsa-miR-93-3p
- hsa-miR-370-5p
- hsa-miR-92a-3p
- hsa-miR-4264
- hsa-miR-6810-3p
- hsa-miR-3679-3p
- hsa-miR-485-5p
- hsa-miR-188-5p
- hsa-miR-6790-3p
- hsa-miR-136-5p
- hsa-miR-6734-3p
- hsa-miR-4649-3p
- hsa-miR-6884-5p
- hsa-miR-4768-3p
- hsa-miR-1910-5p
- hsa-miR-1236-3p
- hsa-miR-6826-3p
- hsa-miR-93-5p
- hsa-miR-718
- hsa-miR-1-3p
- hsa-miR-8077
- hsa-miR-7156-3p
- hsa-miR-124-3p
- hsa-miR-6836-3p
- hsa-miR-4663
- hsa-miR-4279
- hsa-miR-4258
- hsa-miR-5088-3p
- hsa-miR-572
- hsa-miR-4519
- hsa-miR-204-5p
- hsa-miR-6856-3p
- hsa-miR-192-5p
- hsa-miR-6769a-3p
- hsa-miR-193b-3p
- hsa-miR-3188
- hsa-miR-215-5p
- hsa-miR-455-3p
- hsa-miR-6749-3p
- hsa-miR-6515-3p
- hsa-miR-6757-3p
- hsa-miR-3667-3p
- hsa-miR-6886-3p
- hsa-miR-1184
- hsa-miR-196b-5p
- hsa-miR-129-1-3p
- hsa-miR-6801-3p
- hsa-miR-2467-5p
- hsa-miR-6821-3p
- hsa-miR-129-2-3p
- hsa-miR-3975
- hsa-miR-4797-3p
- hsa-miR-4749-3p
- hsa-miR-335-3p
- hsa-miR-4732-3p
- hsa-miR-3152-5p

microRNA set: cuticular plate (GO:0032437)
